Organism: Mus musculus
Source: Gene Ontology annotations
Aspect: cellular component
Evidence codes: IBA biological aspect of ancestor; IEA electronic annotation; IPI physical interaction; ISO sequence orthology; ISS sequence or structural similarity

Genes annotated directly (7):
- Vps16: part of, IBA; ISO
- Vps39: part of, IEA; ISO
- Vps33b (vacuolar protein sorting 33B): part of, IEA; ISO
- Vps41: part of, IPI with UniProtKB:Q24314, UniProtKB:Q9VHG1, UniProtKB:Q9Y1I2 PMID:31194677; ISS; IBA; IEA; 1 more
- Vps33a: part of, IEA; ISO
- Vps11: part of, IBA; ISO
- Vps18: part of, IBA; IEA; ISO

Genes annotated directly: colocalizes with, IEA; ISO (5):
Hook2, Aktip, Hook1, Stx17, Hook3

GO term: HOPS complex
A multimeric protein complex that associates with the vacuolar membrane, late endosomal (multivesicular body) and lysosomal membranes. HOPS is a tethering complex involved in vesicle fusion.
Identifier: GO:0030897
Parent terms: is a membrane protein complex; is a vesicle tethering complex
Child terms with annotated genes: vacuolar HOPS complex (2)
